# Favorable prognostic genes in Breast Invasive Carcinoma (validation)

Organism: Homo sapiens
Source: Human Protein Atlas

Genes (195):
- ABCA2: (potential, p 3.38e-4)
- ABCA9: (potential, p 5.14e-4)
- ABL2: (potential, p 3.49e-5)
- ACSBG1: (potential, p 1.53e-5)
- ADH1B (alcohol dehydrogenase 1B (class I), beta polypeptide): (potential, p 9.38e-5)
- ADI1 (acireductone dioxygenase 1): (potential, p 6.50e-5)
- ADIPOQ: (potential, p 6.80e-4)
- AGAP2: (potential, p 8.17e-5)
- ANAPC4: (potential, p 7.11e-4)
- ANGPTL4: (potential, p 1.29e-4)
- ANKRD13D: (potential, p 3.69e-4)
- ANKRD35: (potential, p 5.60e-4)
- ARHGAP17: (potential, p 1.38e-5)
- ARPP21: (potential, p 5.43e-4)
- ARRDC2: (potential, p 3.89e-5)
- ART4: (potential, p 1.48e-4)
- ASGR2: (potential, p 1.27e-4)
- ASPA: (potential, p 4.74e-4)
- ATG2A (autophagy related 2A): (potential, p 2.03e-4)
- ATOH8: (potential, p 1.06e-4)
- BAZ1A: (potential, p 2.09e-4)
- BIN3: (potential, p 5.13e-7)
- BLMH: (potential, p 2.43e-4)
- BPTF: (potential, p 1.74e-4)
- BRD1: (potential, p 6.58e-4)
- C14orf180: (potential, p 1.47e-4)
- C19orf44: (potential, p 6.11e-5)
- C3orf18 (chromosome 3 open reading frame 18): (potential, p 7.46e-4)
- C8orf58: (potential, p 8.72e-4)
- CA4: (potential, p 1.95e-4)
- CBX8 (chromobox 8): (potential, p 4.35e-7)
- CCL14: (potential, p 1.58e-4)
- CCL4: (potential, p 5.29e-4)
- CCND2: (potential, p 7.56e-4)
- CD36: (potential, p 7.86e-4)
- CD79B (CD79b molecule): (potential, p 2.92e-5)
- CFLAR (CASP8 and FADD like apoptosis regulator): (potential, p 2.39e-4)
- CGN: (potential, p 2.84e-4)
- CHD1L: (potential, p 1.35e-5)
- CLEC10A (C-type lectin domain containing 10A): (potential, p 2.75e-5)
- CLEC4E: (potential, p 3.95e-4)
- CLEC4F: (potential, p 2.31e-4)
- CLIC5: (potential, p 5.59e-4)
- CLN8: (potential, p 2.49e-4)
- CMTM4: (potential, p 3.51e-4)
- CNR2: (potential, p 1.39e-4)
- CXCL2 (C-X-C motif chemokine ligand 2): (validated, p 1.70e-4)
- CYB561: (potential, p 2.09e-4)
- CYP4F12: (potential, p 7.40e-4)
- DDT: (potential, p 4.25e-4)
- DEF6: (validated, p 2.15e-4)
- DGKA: (potential, p 1.00e-4)
- DNAH10: (potential, p 4.65e-4)
- DNAJC14: (potential, p 1.49e-4)
- DOCK8: (potential, p 6.03e-4)
- EBF3: (potential, p 5.88e-4)
- EIF3C: (potential, p 7.78e-5)
- EMG1: (potential, p 6.45e-4)
- ENPP2: (potential, p 3.92e-4)
- ENTPD4: (potential, p 9.59e-4)
- ERICH1: (potential, p 3.88e-4)
- ESPNL (espin like): (potential, p 8.47e-4)
- ETV6: (potential, p 7.75e-4)
- FAM13C: (potential, p 6.26e-4)
- FAM53B: (potential, p 2.36e-5)
- FBF1: (potential, p 5.00e-4)
- FBXO41: (potential, p 9.84e-4)
- FCRL2: (potential, p 4.10e-4)
- FGR: (potential, p 1.06e-5)
- FHIP2B: (potential, p 1.01e-4)
- FMNL1: (potential, p 2.48e-4)
- FOSB: (potential, p 6.37e-4)
- FXYD1: (potential, p 5.20e-4)
- GABRE: (potential, p 2.81e-4)
- GALNT4: (potential, p 3.92e-4)
- GDPD5: (potential, p 1.14e-4)
- GIPR (gastric inhibitory polypeptide receptor): (potential, p 5.15e-4)
- GNG7: (potential, p 5.84e-4)
- GPCPD1: (potential, p 1.99e-4)
- GPR132: (potential, p 2.73e-4)
- GPR18: (validated, p 6.22e-4)
- GPRC5B: (potential, p 8.30e-4)
- GRAMD4: (potential, p 9.85e-4)
- GRK4: (potential, p 2.01e-4)
- GTF3C2 (general transcription factor IIIC subunit 2): (potential, p 5.85e-4)
- GTSE1: (potential, p 7.05e-5)
- GYPE: (potential, p 1.69e-5)
- HDAC4: (potential, p 5.12e-4)
- HLX: (potential, p 7.92e-5)
- HOXA3: (potential, p 8.29e-4)
- HOXD4: (potential, p 3.79e-4)
- ID1: (potential, p 4.74e-4)
- IER2: (potential, p 2.87e-4)
- IKBKE: (potential, p 2.26e-4)
- IKZF1: (potential, p 2.42e-4)
- IL18R1: (potential, p 1.88e-4)
- ING5: (potential, p 2.26e-4)
- IP6K3: (potential, p 1.91e-5)
- IQGAP1: (potential, p 6.28e-5)
- IRF3: (potential, p 4.14e-5)
- IRS1: (potential, p 5.38e-4)
- ITGAL: (potential, p 4.34e-4)
- KCNC3: (potential, p 1.67e-4)
- KLHL26: (potential, p 1.08e-6)
- KLK13: (potential, p 7.88e-4)
- LCN10: (potential, p 5.38e-4)
- LDLRAD1: (potential, p 8.07e-4)
- LGALS9C: (potential, p 3.67e-4)
- LONRF1: (potential, p 4.76e-6)
- LRRC8B (leucine rich repeat containing 8 VRAC subunit B): (potential, p 4.48e-4)
- LTB: (potential, p 1.22e-4)
- MAFG: (potential, p 4.85e-5)
- MAN2A2: (potential, p 7.32e-4)
- MAN2B1: (potential, p 9.55e-4)
- MAP3K11: (potential, p 1.28e-4)
- MAST3: (potential, p 9.90e-4)
- MEN1: (potential, p 5.61e-4)
- MGAT3: (potential, p 2.71e-4)
- MLKL: (potential, p 5.44e-4)
- MRI1: (potential, p 8.40e-4)
- MRPL51: (potential, p 5.23e-4)
- MS4A1: (validated, p 2.75e-5)
- MTF2 (metal response element binding transcription factor 2): (potential, p 7.66e-5)
- MUC13: (potential, p 5.10e-5)
- MYH10: (potential, p 5.26e-4)
- MYH14 (myosin heavy chain 14): (potential, p 2.71e-4)
- NAT2: (potential, p 8.85e-4)
- NDUFB8: (potential, p 5.85e-4)
- NEIL2: (potential, p 4.90e-4)
- NET1: (potential, p 4.80e-4)
- NFATC1: (potential, p 4.79e-5)
- NFRKB: (potential, p 1.81e-4)
- NHEJ1: (potential, p 2.12e-4)
- NPAS1: (potential, p 9.45e-4)
- NPAS2: (potential, p 3.65e-4)
- NPR1: (potential, p 4.42e-5)
- PAK1: (potential, p 7.03e-4)
- PAX5: (potential, p 1.48e-5)
- PHYHIP: (potential, p 3.77e-4)
- PI16: (potential, p 3.77e-4)
- PIK3C2B: (potential, p 1.01e-4)
- PIP4K2A: (potential, p 2.75e-4)
- PLA2G2A (phospholipase A2 group IIA): (potential, p 2.23e-4)
- PLEKHG7: (potential, p 2.17e-4)
- PLEKHM1: (potential, p 4.03e-6)
- PLIN4: (potential, p 3.46e-4)
- PNOC: (potential, p 8.65e-5)
- PPIP5K1 (diphosphoinositol pentakisphosphate kinase 1): (potential, p 9.51e-4)
- PRKCQ: (potential, p 8.48e-4)
- PSMB4: (potential, p 6.50e-6)
- PTK2B: (potential, p 4.22e-4)
- PUS3: (potential, p 2.56e-4)
- RAB13: (potential, p 7.81e-4)
- RNF125: (potential, p 4.57e-4)
- ROM1: (potential, p 4.15e-4)
- RPS6KA4: (potential, p 2.41e-5)
- RRAS2: (potential, p 4.32e-4)
- S1PR2: (potential, p 3.87e-5)
- SAMD3: (potential, p 4.34e-4)
- SCML4: (potential, p 1.67e-4)
- SH3BP2: (potential, p 5.96e-4)
- SLC19A3: (potential, p 2.15e-4)
- SLC22A3: (potential, p 1.41e-4)
- SLC5A9: (potential, p 7.58e-4)
- SLC7A10: (potential, p 5.74e-4)
- SORBS3: (potential, p 1.99e-4)
- SPATC1: (potential, p 9.70e-4)
- STAMBPL1: (potential, p 6.44e-6)
- STK25: (potential, p 4.79e-4)
- STRA6: (potential, p 4.31e-4)
- SUPT7L: (potential, p 5.70e-4)
- SUSD2: (potential, p 9.37e-4)
- TBC1D2B: (potential, p 5.26e-5)
- TIMP4: (potential, p 4.66e-4)
- TIPE1: (potential, p 7.90e-4)
- TM2D3: (potential, p 1.60e-4)
- TMEM132C: (potential, p 3.17e-4)
- TMOD4: (potential, p 3.49e-4)
- TNFRSF10B: (potential, p 4.26e-4)
- TNFRSF8: (potential, p 9.62e-4)
- TP53: (potential, p 5.06e-4)
- TRAF1: (potential, p 5.75e-4)
- TRAM2 (translocation associated membrane protein 2): (potential, p 1.05e-4)
- TRIM35: (potential, p 1.27e-5)
- TSPAN10: (potential, p 1.79e-4)
- TTLL11: (potential, p 5.56e-5)
- TTLL4: (potential, p 1.77e-4)
- TUG1: (potential, p 1.37e-4)
- WDFY1 (WD repeat and FYVE domain containing 1): (potential, p 1.83e-4)
- XPO7: (potential, p 3.68e-4)
- ZBTB46: (potential, p 1.02e-4)
- ZBTB7A: (potential, p 5.61e-4)
- ZNF202: (potential, p 5.00e-4)
- ZNF668: (potential, p 7.65e-4)
- ZNF853: (validated, p 8.27e-4)
